Organism: Homo sapiens
Source: DisGeNET, all sources
Class: Finding

Score 0.1 to 0.3 (7):
ADAR, RNASEH2A, TREX1, SAMHD1, IFIH1, RNASEH2B, RNASEH2C

Disease: Increased serum interferon-gamma level
UMLS: C4072900
